Organism: Canis lupus familiaris
Source: Gene Ontology annotations
Aspect: molecular function
Evidence codes: IBA biological aspect of ancestor; IEA electronic annotation

Genes annotated directly (5):
- ATP13A2 (ATPase cation transporting 13A2): enables, IBA; IEA
- ATP13A3 (ATPase 13A3): enables, IEA
- ATP13A4 (ATPase 13A4): enables, IBA; IEA
- ATP13A5 (ATPase 13A5): enables, IBA; IEA
- SLC45A4 (solute carrier family 45 member 4): enables, IEA

Further genes annotated to more specific terms (5):
SLC18B1, SLC47A1, SLC22A1, POU2F2, SLC22A2

GO term: polyamine transmembrane transporter activity
Enables the transfer of polyamines, organic compounds containing two or more amino groups, from one side of a membrane to the other.
Identifier: GO:0015203
Parent terms: is a transmembrane transporter activity
Child terms with annotated genes: polyamine:proton antiporter activity (1); ABC-type polyamine transporter activity (1); putrescine transmembrane transporter activity (4); spermidine transmembrane transporter activity (2)
